malate metabolic process
Bos taurus, Gene Ontology annotations

The chemical reactions and pathways involving malate, the anion of hydroxybutanedioic acid, a chiral hydroxydicarboxylic acid. The (+) enantiomer is an important intermediate in metabolism as a component of both the TCA cycle and the glyoxylate cycle.

Identifier: GO:0006108
Synonyms: malate metabolism
Parent terms: is a dicarboxylic acid metabolic process
Aspect: biological process
Evidence codes: IBA biological aspect of ancestor; IEA electronic annotation; ISS sequence or structural similarity

Genes annotated directly (6):
- ME1 (malic enzyme 1): involved in, IEA
- ME3 (malic enzyme 3): involved in, IEA
- D2HGDH (D-2-hydroxyglutarate dehydrogenase): involved in, ISS; IEA
- MDH2 (malate dehydrogenase 2): involved in, IEA
- MDH1 (malate dehydrogenase 1): involved in, IEA; IBA
- MDH1B (malate dehydrogenase 1B): involved in, IEA; IBA
